L-thyroxine
Homo sapiens, DSigDB

Evidence: PubChem bioassay activity

Targets (9):
- ABCB1 (ATP binding cassette subfamily B member 1)
- AHR (aryl hydrocarbon receptor): Potency 13.7708 uM; AhR Potency (uM) 15.4511 uM; AhR Potency (uM) 23.7101 uM; Potency 44.6684 uM
- ATG4B (autophagy related 4B cysteine peptidase)
- NFE2L2 (NFE2 like bZIP transcription factor 2): Potency 54.4827 uM
- NR3C1 (nuclear receptor subfamily 3 group C member 1)
- PLA2G7 (phospholipase A2 group VII)
- PPARG (peroxisome proliferator activated receptor gamma): Potency 39.8107 uM
- PPP1CA (protein phosphatase 1 catalytic subunit alpha)
- THRB (thyroid hormone receptor beta): Potency 0.01 uM
